Set: Biliary Intraepithelial Neoplasia
Species: Homo sapiens
Database: Enrichr library DisGeNET
Set type: genes associated with a disease
Resource: https://www.disgenet.org

Genes (9):
- ABCB4 (ATP binding cassette subfamily B member 4)
- BECN1 (beclin 1)
- GNAS (GNAS complex locus)
- HES1 (hes family bHLH transcription factor 1)
- KRAS (KRas proto-oncogene, GTPase)
- MUC5AC (mucin 5AC, oligomeric mucus/gel-forming)
- PDX1 (pancreatic and duodenal homeobox 1)
- PSC (Cholangitis, primary sclerosing)
- ZC3H12A (zinc finger CCCH-type containing 12A)
